Drug targets in DrugBank (Homo sapiens), drug, status and target genes

Vemircopan (status not stated): CFD
Bumetanide (approved): CFTR, SLC12A4, SLC12A5, SLC12A2, SLC12A1
Crofelemer (approved): CFTR, ANO1
Dexibuprofen (approved): CFTR, GP1BA, FABP2, THBD, PPARG, SLC15A1, PPARA, PLAT, PTGS2, PTGS1, BCL2, S100A7
Elexacaftor (approved): CFTR
Galicaftor (status not stated): CFTR
Glyburide (approved): CFTR, TRPM4, KCNJ11, ABCA1, CPT1A, ABCC8, ABCC9, ABCB11
IOWH-032 (status not stated): CFTR
Ivacaftor (approved): CFTR
Lonidamine (status not stated): CFTR, HK1
Lumacaftor (approved): CFTR
Tezacaftor (approved): CFTR
(2R)-1-[(5,6-DIPHENYL-7H-PYRROLO[2,3-D]PYRIMIDIN-4-YL)AMINO]PROPAN-2-OL (experimental): CHEK1
(2R)-3-{[(4Z)-5,6-DIPHENYL-6,7-DIHYDRO-4H-PYRROLO[2,3-D]PYRIMIDIN-4-YLIDENE]AMINO}PROPANE-1,2-DIOL (experimental): CHEK1
(2S)-1-AMINO-3-[(5-NITROQUINOLIN-8-YL)AMINO]PROPAN-2-OL (experimental): CHEK1
(3-ENDO)-8-METHYL-8-AZABICYCLO[3.2.1]OCT-3-YL 1H-PYRROLO[2,3-B]PYRIDINE-3-CARBOXYLATE (experimental): CHEK1
(3Z)-6-(4-HYDROXY-3-METHOXYPHENYL)-3-(1H-PYRROL-2-YLMETHYLENE)-1,3-DIHYDRO-2H-INDOL-2-ONE (experimental): CHEK1
(5,6-DIPHENYL-FURO[2,3-D]PYRIMIDIN-4-YLAMINO)-ACETIC (experimental): CHEK1
(5-{3-[5-(PIPERIDIN-1-YLMETHYL)-1H-INDOL-2-YL]-1H-INDAZOL-6-YL}-2H-1,2,3-TRIAZOL-4-YL)METHANOL (experimental): CHEK1
1-(5-CHLORO-2,4-DIMETHOXYPHENYL)-3-(5-CYANOPYRAZIN-2-YL)UREA (experimental): CHEK1
1-(5-CHLORO-2-METHOXYPHENYL)-3-{6-[2-(DIMETHYLAMINO)-1-METHYLETHOXY]PYRAZIN-2-YL}UREA (experimental): CHEK1
1-[(2S)-4-(5-BROMO-1H-PYRAZOLO[3,4-B]PYRIDIN-4-YL)MORPHOLIN-2-YL]METHANAMINE (experimental): CHEK1
1-[(2S)-4-(5-phenyl-1H-pyrazolo[3,4-b]pyridin-4-yl)morpholin-2-yl]methanamine (experimental): CHEK1
18-CHLORO-11,12,13,14-TETRAHYDRO-1H,10H-8,4-(AZENO)-9,15,1,3,6-BENZODIOXATRIAZACYCLOHEPTADECIN-2-ONE (experimental): CHEK1
2,2'-{[9-(HYDROXYIMINO)-9H-FLUORENE-2,7-DIYL]BIS(OXY)}DIACETIC ACID (experimental): CHEK1
2-(cyclohexylamino)benzoic acid (experimental): CHEK1
2-(methylsulfanyl)-5-(thiophen-2-ylmethyl)-1H-imidazol-4-ol (experimental): CHEK1
2-[(5,6-DIPHENYLFURO[2,3-D]PYRIMIDIN-4-YL)AMINO]ETHANOL (experimental): CHEK1
2-[5,6-BIS-(4-METHOXY-PHENYL)-FURO[2,3-D]PYRIMIDIN-4-YLAMINO]-ETHANOL (experimental): CHEK1
3-(1H-BENZIMIDAZOL-2-YL)-1H-INDAZOLE (experimental): CHEK1
3-(5-{[4-(AMINOMETHYL)PIPERIDIN-1-YL]METHYL}-1H-INDOL-2-YL)-1H-INDAZOLE-6-CARBONITRILE (experimental): CHEK1
3-(5-{[4-(AMINOMETHYL)PIPERIDIN-1-YL]METHYL}-1H-INDOL-2-YL)QUINOLIN-2(1H)-ONE (experimental): CHEK1
3-AMINO-3-BENZYL-[4.3.0]BICYCLO-1,6-DIAZANONAN-2-ONE (experimental): CHEK1
4-(6-{[(4-METHYLCYCLOHEXYL)AMINO]METHYL}-1,4-DIHYDROINDENO[1,2-C]PYRAZOL-3-YL)BENZOIC ACID (experimental): CHEK1
4-[3-(1H-BENZIMIDAZOL-2-YL)-1H-INDAZOL-6-YL]-2-METHOXYPHENOL (experimental): CHEK1
5,6,7,8-TETRAHYDRO[1]BENZOTHIENO[2,3-D]PYRIMIDIN-4(3H)-ONE (experimental): CHEK1
5-ETHYL-3-METHYL-1,5-DIHYDRO-4H-PYRAZOLO[4,3-C]QUINOLIN-4-ONE (experimental): CHEK1
6-MORPHOLIN-4-YL-9H-PURINE (experimental): CHEK1
AZD-7762 (status not stated): CHEK1
CHIR-124 (experimental): CHEK1
